Organism: Homo sapiens
Source: Alliance of Genome Resources disease annotations
Evidence codes: IAGP association of genotype and phenotype

Associated genes (1):
- GRHL2 (grainyhead like transcription factor 2): implicated, IAGP

Disease: posterior polymorphous corneal dystrophy 4
A posterior polymorphous corneal dystrophy that is characterized by an irregular posterior corneal surface with occasional opacities of variable size and shape and that has material basis in heterozygous mutation in the GRHL2 gene on chromosome 8q22.
Identifier: DOID:0080669
Synonyms: PPCD4
Parent terms: is a autosomal dominant disease; is a posterior polymorphous corneal dystrophy
